GO term: molybdopterin synthase complex
Species: Escherichia coli K-12
Database: Gene Ontology annotations
Description: A heterotetrameric protein complex that catalyses sulfur transfer from the sulfur carrier subunit of molybdopterin synthase to precursor Z to synthesize molybdopterin as part of molybdopterin cofactor (Moco) biosynthesis. In E. coli the subunits are MoaE and MoaD; in human, MOCS2B and MOCS2A. Moco biosynthesis and its constituent molecules are evolutionarily conserved.
Identifier: GO:1990140
Synonyms: molybdopterin converting factor complex; MPT synthase complex
Parent terms: is a sulfurtransferase complex
Aspect: cellular component
Evidence codes: IPI physical interaction

Genes annotated directly (2):
- moaD (molybdopterin synthase sulfur carrier subunit): part of, IPI PMID:18092812
- moaE (molybdopterin synthase catalytic subunit): part of, IPI PMID:18092812
